GO term: regulation of homophilic cell adhesion
Species: Homo sapiens
Database: Gene Ontology annotations
Description: Any process that modulates the frequency, rate or extent of homophilic cell adhesion.
Identifier: GO:1903385
Parent terms: is a regulation of cell-cell adhesion
Regulates: regulates homophilic cell-cell adhesion
Child terms with annotated genes: positive regulation of homophilic cell adhesion (1)
Aspect: biological process
Evidence codes: IMP mutant phenotype; ISS sequence or structural similarity

Genes annotated directly (2):
- CEACAM1 (CEA cell adhesion molecule 1): involved in, ISS
- TENM3 (teneurin transmembrane protein 3): involved in, ISS

Shown not to apply (2):
- PTPRG (protein tyrosine phosphatase receptor type G): involved in, IMP PMID:21724833
- PTPRR (protein tyrosine phosphatase receptor type R): involved in, IMP PMID:21724833

Further genes annotated to more specific terms (1):
- PTPN23 (protein tyrosine phosphatase non-receptor type 23)
